Organism: Homo sapiens
Source: ChEA3 tissue library, hematopoietic
Content: genes co-expressed with the factor in samples of this tissue

Co-expressed genes (300):
AC073987.2, BUB1P1, RNF19BPX, CTD-2538G9.3, RP11-672A2.7, KB-1433G4.1, AC108059.1, DEFB115, AC112220.2, IGLVV-66, GS1-69O6.1, IGLVI-38, RPS12P15, IGHVIII-47-1, KPLCE, RP11-359B20.5, RPL10P5, CHEK2P4, ATAD3C, RP11-1324A7.2, AC090955.5, NUP210P2, CLCP1, RP11-811O14.1, TPRX1P1,
FGF3, OR5G3, CEACAM7, USH2A, B3GNT2P1, RP1-137F1.3, IFNWP5, KRT18P35, LL0XNC01-37G1.2, HSFY2, DDX4, TRBJ1-2, RP11-363G10.3, UBE2FP3, RP11-613E4.4, MUC17, PGAM1P11, DNASE1, RIMS2, RP11-536C10.26, RP11-186O14.7, ZNF667, AC018735.1, FAM90A2P, OR7E108P,
KCTD9P5, SLC6A2, RP11-1G11.2, AP000647.3, PLP1, ZNG1C, ARHGEF9, CHST5, KCNJ15, AC006509.7, GGT6, CTD-3233P19.8, HIGD1AP11, MICC, ERBB3, ZNF124, SLC24A2, SSTR2, CACNA1A, SIX3, RP11-628J14.1, DEFB133, SLITRK2, MRPS17P3, MED29,
ENTHD1, FGF8, SLC60A2P1, SMUG1P1, NDUFA5P7, AICDA, CIMAP1C, LRRC37A6P, RP11-216P16.4, KSR1P1, WBP1LP5, MOGAT3, PCDHB1, AP4S1, CAMK2B, ENO1P2, CTB-147N14.7, CA5A, RP1-202I21.3, RP11-564H18.1, RP11-153F5.2, RP11-483E23.12, RP11-536P16.11, RP11-529J17.5, IGHVII-62-1,
FXYD6P3, RP11-627K11.5, RP11-17E15.1, AC005042.1, AC006499.9, AC007322.5, AC008622.1, AC008641.1, AC011380.1, AC012363.1, AC016734.1, AC018902.1, AC022210.1, AC026449.1, AC055866.1, AC069499.1, AC073130.2, AC091304.1, AC098784.1, AC104581.1, AC105009.1, AC126407.1, AL049872.1, AL138751.1, AL158839.1,
AL356135.1, AP001888.1, CR759815.1, CR847794.1, CT476828.15, CT476828.7, CT476828.8, CTD-2031P19.4, GU182354.5, GU182358.3, HCG19P, IGHD1-1, IGHD1-14, IGHD1-20, IGHD1-26, IGHD1-7, IGHD1OR15-1A, IGHD1OR15-1B, IGHD2-21, IGHD4-11, IGHD4-17, IGHD4-23, IGHD4-4, IGHD4OR15-4A, IGHD4OR15-4B,
IGHD5-12, IGHD5-18, IGHD5-24, IGHD5-5, IGHD5OR15-5A, IGHD5OR15-5B, IGHD6-13, IGHD6-19, IGHD6-25, IGHD6-6, IGHD7-27, IGHV1OR16-2, IGHVIII-22-2, KRT18P53, NMTRS-TGA3-1, RP1-66C13.2, RP11-145M9.2, RP11-157B13.10, RP11-23E10.5, RP11-324E6.8, RP11-395E19.5, RP11-432M8.4, RP11-435I10.6, RP11-467N20.8, RP11-552E4.4,
RP6-166C19.17, RP6-166C19.18, RP6-166C19.20, RP6-166C19.23, RPL41P5, TRBD1, TRDD1, TRDD2, TRDD3, TSPY16P, USP9YP22, USP9YP24, WI2-1043J20.1, CH17-184J24.5, GS1-388B5.8, AC087651.1, AC063956.1, AC063956.2, TSPY21P, AC087499.8, CYP3A137P, RP11-507A3.1, AC006335.10, RP5-1193P9.2, CTD-2057D4.2,
AC137527.2, RP11-105L10.1, TRAPPC2P9, CT47A6, RP13-177J6.1, RP13-177J6.2, RP1-37N7.7, TSPY18P, TSPY19P, ELOCP13, CH17-223I5.7, AC010154.2, CTD-2579N5.4, RP11-42I10.3, KRTAP9-11P, RP11-485B17.12, DUX4L12, AP000351.4, GU182354.3, RP4-608O15.3, RP11-1236K1.11, RP11-790L1.3, KRTAP5-14P, AL135842.1, AC009947.2,
RP11-492L8.1, PRAMEF28P, RP6-166C19.12, RP6-166C19.13, RP6-166C19.15, RP6-166C19.16, RP6-166C19.19, RP6-166C19.21, SLC25A1P2, REXO1L4P, RP11-144A16.4, RP11-568A7.1, AGPAT5P1, RP1-209B9.2, RPS27AP14, RP11-160K17.1, RP1-232L24.5, RP11-373F14.2, RP11-932O9.3, AC007557.5, ELOCP5, ELOCP4, RP5-1014O16.9, GU182353.5, RP11-75A5.1,
AC004386.3, CHEK2P5, TACC2, RP11-1437A8.7, RP11-23E10.7, RP1-107N3.2, RP1-138A5.2, RP5-901A4.5, GU182355.5, PLA2G12AP2, RP11-657G5.2, RP11-167H9.1, RP11-726G23.8, RP11-475F14.1, RP11-700E23.3, OR9G2P, CTD-2194M22.1, USP9YP8, HAMP, GU182352.6, RP11-450H5.4, RNF7P1, RP11-521D12.4, RP4-667H12.4, RP11-468N14.8,
ELOCP17, MGAT4C, ELOCP10, ELOCP34, RP11-121C1.1, MTCO3P46, RP3-393B19.1, CTC-457E21.7, MTND5P22, RP13-359K18.1, TRIM60P10Y, RP11-148O7.2, RP11-14J16.1, MTND1P1, AC007274.5, ELOCP11, ELOCP16, TAAR7P, RBM22P7, RCC2P2, AC006445.1, RP11-468N14.7, RP11-510N19.3, HMGN1P34, AC009518.3

Transcription factor: ZC3H8 (zinc finger CCCH-type containing 8)
